# PIK3CD

Organism: Homo sapiens
Source: Harmonizome dataset Pathway Commons Protein-Protein Interactions
Set type: interacting protein
Association: protein-protein associations from low-throughput or high-throughput protein-protein interaction data
Measurement: association by data aggregation

phosphatidylinositol-4,5-bisphosphate 3-kinase, catalytic subunit delta. Phosphoinositide 3-kinases (PI3Ks) phosphorylate inositol lipids and are involved in the immune response. The protein encoded by this gene is a class I PI3K found primarily in leukocytes. Like other class I PI3Ks (p110-alpha p110-beta, and p110-gamma), the encoded protein binds p85 adapter proteins and GTP-bound RAS. However, unlike the other class I PI3Ks, this protein phosphorylates itself, not p85 protein.[provided by RefSeq, Jul 2010] (NCBI Entrez Gene Database, 5293)

Genes (188):
ABI1, ABI2, ACTB, ACTG1, ACTR2, ACTR3, AKT1, AKT2, AKT3, ANGPT1, ARPC1A, ARPC2, ARPC3, ARPC4, ARPC5, ASCC2, BAIAP2, BCR, BLNK, BRK1, BTK, CBL, CBLB, CD247, CD28,
CD37, CD3G, CD79A, CD79B, CD80, CD86, CDC42, CEP43, CNTRL, CPSF6, CRADD, CRK, CUX1, CYFIP2, DCC, EFNB1, EFNB2, EPHB1, EPHB2, EPHB3, ERAS, FCGR1A, FCGR2A, FCGR3A, FGF1,
FGF10, FGF16, FGF17, FGF18, FGF19, FGF2, FGF20, FGF22, FGF23, FGF3, FGF4, FGF5, FGF6, FGF7, FGF8, FGF9, FGFR1, FGFR1OP2, FGFR2, FGFR3, FGFR4, FYN, GAB1, GAB2, GNB3,
GNG10, GNG12, GNG2, GNG3, GNG4, GNG5, GNG7, GNG8, GRAP2, GRB2, HRAS, IGHD, IGHG1, IGHG2, IGHG3, IGHG4, IGHM, IGKC, IGKV1-5, IGKV4-1, IGLC1, IGLC2, IGLC3, IGLC6, IL3,
IL4, IRS2, ITK, KDR, KITLG, KL, KLB, KRAS, LAT, LAT2, LCK, LCP2, LRRFIP1, MCRIP2, MRAS, MYO10, MYO18A, NCK1, NCKAP1, NCKIPSD, NRAS, NTN1, NTN3, NTN4, NTNG1,
NTNG2, PDGFA, PDGFB, PDGFC, PDGFD, PDGFRA, PDGFRB, PDPK1, PIK3CG, PIK3R1, PIK3R2, PLCG1, PLCG2, PRKCA, PRKCB, PRKCD, PRKCE, PRKCG, PRKCH, PRKCI, PRKCQ, PRKCZ, PRKD1, PRKD2, PRKD3,
PTK2, PTK2B, RAC1, RALY, RHOA, RIPK1, RRAS, RRAS2, SH3KBP1, SHC1, SOS1, SPRY1, SPRY2, SPRY3, SPRY4, SYK, TAGLN, TEC, TEK, TNIP1, TNPO2, TRADD, TRAF2, TRIM24, TXK,
UBC, VAV1, VAV2, VAV3, VEGFA, WAS, WASF1, WASF2, WASF3, WASL, WIPF1, WIPF2, ZMYM2

Link: http://www.ncbi.nlm.nih.gov/gene/5293
